Organism: Xenopus tropicalis
Source: Gene Ontology annotations
Aspect: cellular component
Evidence codes: IBA biological aspect of ancestor; IEA electronic annotation

Genes annotated directly (2):
- hadha (hydroxyacyl-CoA dehydrogenase trifunctional multienzyme complex subunit alpha): part of, IEA; IBA
- hadhb (hydroxyacyl-CoA dehydrogenase trifunctional multienzyme complex subunit beta): part of, IBA

GO term: mitochondrial fatty acid beta-oxidation multienzyme complex
A multienzyme complex possessing three activities in two subunits (alpha and beta) that catalyzes three steps of the fatty acid beta-oxidation cycle within the mitochondrial matrix. The alpha subunit comprises the enoyl-CoA hydratase (ECH) and 3-hydroxyacyl-CoA dehydrogenase (HACD) activities, and the beta subunit contains the acetyl-CoA C-acyltransferase (KACT)/thiolase activity.
Identifier: GO:0016507
Parent terms: is a fatty acid beta-oxidation multienzyme complex; is a mitochondrial protein-containing complex; part of mitochondrial matrix
